# MCAO-sham-day1-hub

Organism: Homo sapiens
Source: Enrichr library Enrichr Users Contributed Lists 2020
Set type: gene lists contributed by users
Resource: https://maayanlab.cloud/Enrichr

Genes (18):
- CD14 (CD14 molecule)
- CD44 (CD44 molecule (IN blood group))
- CXCL10 (C-X-C motif chemokine ligand 10)
- GBP1 (guanylate binding protein 1)
- GBP2 (guanylate binding protein 2)
- GBP3 (guanylate binding protein 3)
- HSPB1 (heat shock protein family B (small) member 1)
- IGFBP3 (insulin like growth factor binding protein 3)
- IL6 (interleukin 6)
- LCN2 (lipocalin 2)
- MET (MET proto-oncogene, receptor tyrosine kinase)
- PTGS2 (prostaglandin-endoperoxide synthase 2)
- S100A10 (S100 calcium binding protein A10)
- S1PR3 (sphingosine-1-phosphate receptor 3)
- SERPINE1 (serpin family E member 1)
- SPHK1 (sphingosine kinase 1)
- SPP1 (secreted phosphoprotein 1)
- TIMP1 (TIMP metallopeptidase inhibitor 1)
